Disease: Aarskog syndrome
Species: Homo sapiens
Database: Rat Genome Database disease ontology annotations
Description: A syndrome characterized by facial, limbs and genital anomalies, and a disproportionate acromelic short stature.
Identifier: DOID:0111824
Synonyms: Aarskog disease; Aarskog-Scott syndrome; AAS; Facio-Digito-Genital Dysplasia; faciodigitogenital syndrome; faciogenital dysplasia
Parent terms: is a congenital heart disease; is a syndrome; is a Congenital Hand Deformities; is a Dwarfism
Child terms with annotated genes: X-linked Aarskog syndrome (1)
Evidence codes: EXP inferred from experiment; IAGP association of genotype and phenotype

Genes annotated directly (1):
- FGD1 (FYVE, RhoGEF and PH domain containing 1): EXP from CTD PMID:10930571; IAGP from ClinVar; IAGP from ClinVar PMID:10930571; 9 more
